Generalized epilepsy-paroxysmal dyskinesia syndrome
Homo sapiens, Orphanet rare diseases and associated genes

Generalized epilepsy-paroxysmal dyskinesia syndrome is characterised by the association of paroxysmal dyskinesia and generalised epilepsy (usually absence or generalised tonic-clonic seizures) in the same individual or family. The prevalence is unknown. Analysis in one of the reported families led to the identification of a causative mutation in the KCNMA1 gene (chromosome 10q22), encoding the alpha subunit of the BK channel. Transmission is autosomal dominant.

Identifier: ORPHA:79137
Parent terms: is a Neurological channelopathy of the central nervous system due to a genetic potassium channel defect; is a Childhood-onset epilepsy syndrome; is a Familial partial epilepsy

Associated genes (1):
- KCNMA1 (potassium calcium-activated channel subfamily M alpha 1): disease-causing germline mutation(s), PMID:15937479
